Organism: Rattus norvegicus
Source: miEAA, GO Annotations indirect mature

microRNAs (1):
rno-let-7d-5p

microRNA set: aminergic neurotransmitter loading into synaptic vesicle (GO:0015842)
